# TFG

Organism: Homo sapiens
Source: Harmonizome dataset NURSA Protein-Protein Interactions
Set type: interacting protein
Association: protein-protein associations by co-occurrence of proteins in complexes recovered using IP-MS
Measurement: protein complex by immuno-precipitation followed by mass spectrometry

TRK-fused gene. There are several documented fusion oncoproteins encoded partially by this gene. This gene also participates in several oncogenic rearrangements resulting in anaplastic lymphoma and mixoid chondrosarcoma, and may play a role in the NF-kappaB pathway. Multiple transcript variants have been found for this gene. [provided by RefSeq, Sep 2010] (NCBI Entrez Gene Database, 10342)

Genes (9):
CPSF7, MYH14, KCTD3, SHMT1, SHKBP1, TBC1D4, JAKMIP2, MYG1, LGALS3

Link: http://www.ncbi.nlm.nih.gov/gene/10342
